Taking other prescription medications 2492
Homo sapiens, Enrichr library UK Biobank GWAS v1

Set type: genes mapped to variants associated with a trait
Resource: https://www.ukbiobank.ac.uk/tag/gwas/

Genes (28):
- SYNGAP1 (synaptic Ras GTPase activating protein 1)
- MAGI3 (membrane associated guanylate kinase, WW and PDZ domain containing 3)
- PTPN22 (protein tyrosine phosphatase non-receptor type 22)
- IL33R (interleukin 33 receptor)
- RNASET2 (ribonuclease T2)
- UNCX (UNC homeobox)
- HLA-DQB1 (major histocompatibility complex, class II, DQ beta 1)
- ATXN2 (ataxin 2)
- CTLA4 (cytotoxic T-lymphocyte associated protein 4)
- KIF3B (kinesin family member 3B)
- PHOSPHO1 (phosphoethanolamine/phosphocholine phosphatase 1)
- MICA (MHC class I polypeptide-related sequence A)
- GSDMB (gasdermin B)
- FCF1 (FCF1 rRNA-processing protein)
- NUDT12 (nudix hydrolase 12)
- NLGN1 (neuroligin 1)
- HECTD4 (HECT domain E3 ubiquitin protein ligase 4)
- UNC5C (unc-5 netrin receptor C)
- BRINP3 (BMP/retinoic acid inducible neural specific 3)
- MAD1L1 (mitotic arrest deficient 1 like 1)
- HLA-DQA1 (major histocompatibility complex, class II, DQ alpha 1)
- TPD52L2 (TPD52 like 2)
- TRAIP (TRAF interacting protein)
- NEGR1 (neuronal growth regulator 1)
- D2HGDH (D-2-hydroxyglutarate dehydrogenase)
- MICB (MHC class I polypeptide-related sequence B)
- YLPM1 (YLP motif containing 1)
- CYP21A2 (cytochrome P450 family 21 subfamily A member 2)
